Compound: PD139582
Species: Homo sapiens
Database: Probes & Drugs

Targets (4):
- F13A1 (coagulation factor XIII A chain): covalent; biochemical pActivity 6.13
- TGM1 (transglutaminase 1): biochemical pActivity 4.72
- TGM2 (transglutaminase 2): biochemical pActivity 5.6
- TGM3 (transglutaminase 3): covalent
